Organism: Homo sapiens
Source: Enrichr library Rummagene transcription factors
Set type: gene sets mined from supplementary tables of open-access papers
Resource: https://rummagene.com/

Genes (114):
ABCF2, ABCF2-H2BK1, ACACB, AOC1, AP2A2, ARHGEF17, ASAP1, ASB13, B4GALNT4, BLOC1S6, BOLL, BRD2, BRD8, C2CD3, CASP8, CFAP298, CHAF1B, CHD5, CLCNKA, CLCNKB, CLEC16A, COL5A1, CSAD, CTDSP2, CXCR5,
DPP6, EEA1, EEF2KMT, EIF3L, EMC2, EPHB6, FAM149A, FAM86B1, FAM86B2, FHAD1, FN1, FSIP2, GIGYF2, GLMN, GPC3, GPR107, HAUS8, HBS1L, HLA-DRB1, HLA-DRB3, HLA-DRB4, HLA-DRB5, HOOK3, HSD17B11, INAFM1,
INTU, IPO11, KAZN, KDM4B, KIF1B, KLHL2, LDHA, LMNB1, MAD2L1BP, MCIDAS, MCTP1, METTL27, MMP20, MSRB3, MUC4, MYO18B, NADSYN1, NCKAP5, NDUFS7, NDUFS8, NF1, NTM, NUP54, NUP93, ODF2L,
PCK2, PFDN4, PHKA1, PID1, PRDM7, PRDM9, PREX2, RAD21, RALGAPA1, RASA1, RBFOX1, RPS6KA5, SAFB, SEC24D, SEPTIN6, SERINC2, SERPINB6, SHC2, SLC25A25, SLC25A30, SORBS2, TAFA4, TAP2, TBC1D8B, TCF12,
TDP1, TF, THSD1, TMEM121, TMPRSS4, TNIK, TPM1, UBE2A, UGDH, ULK2, VAV2, ZFR2, ZNF780A, ZNF880

Gene list: PMC10011543-41419 2023 5707 MOESM4 ESM.xlsx-genes With Unique InDel-F5-Thygro-r CIC-1n H-R CIC
Study: PMC10011543
